# familial episodic pain syndrome 3

Organism: Rattus norvegicus
Source: Rat Genome Database disease ontology annotations
Evidence codes: ISO sequence orthology; ISS sequence or structural similarity

A familial episodic pain syndrome characterized by early childhood onset of intense episodic pain mainly affecting the distal lower extremities, but sometimes also the upper extremities, with pain cycles lasting several days and exacerbated by fatigue that has material basis in heterozygous mutation in the SCN11A gene on chromosome 3p22.

Genes annotated directly (1):
- Scn11a (sodium voltage-gated channel alpha subunit 11): ISO from OMIM; ISO from ClinVar PMID:17576681; ISS from MouseDO

Identifier: DOID:0111731
Synonyms: FAMILIAL EPISODIC PAIN SYNDROME WITH PREDOMINANTLY LOWER LIMB INVOLVEMENT; FEPS3
Parent terms: is a autosomal dominant disease; is a familial episodic pain syndrome
